# ICD10:J8

Organism: Homo sapiens
Source: DISEASES (Jensen lab), knowledge channel; confidence from 1 to 5

Genes annotated directly: confidence 5, MedlinePlus (57):
TGFB1, HLA-DPB1, SFTPA1, MET, ELMOD2, ABCA3, SMARCA4, KEAP1, NF1, TERT, PRKN, RB1, PIK3CA, TP53, DLEC1, RET, DPP9, SFTPC, MICA, TLR3, TOLLIP, NRAS, MUC5B, DKC1, MAP2K1,
ALK, SLC34A2, MAP3K8, EGFR, PPP2R1B, TSC1, DDR2, CDKN2A, BRAF, ATP11A, TINF2, ROS1, HLA-DRB1, NRG1, PTEN, DSP, TERC, MAPT, RASSF1, STK11, IVD, ERBB2, FAM13A, RIT1, AKAP13,
PARN, SFTPA2, STN1, RTEL1, IRF1, TSC2, KRAS
